# spinocerebellar ataxia 27A

Organism: Xenopus tropicalis
Source: Alliance of Genome Resources disease annotations
Evidence codes: IEA electronic annotation

An autosomal dominant cerebellar ataxia that is characterized by general cerebellar dysfunction manifest as gait disturbances, ataxia, tremor, dysarthria, and gaze-evoked nystagmus and has material basis in heterozygous mutation in the FGF14 gene on chromosome 13q33. Some patients have heterozygous deletions of chromosome 13q33 affecting the FGF14 and ITGBL1 genes, which may thus be considered a contiguous gene deletion syndrome.

Associated genes (1):
- fgf14 (fibroblast growth factor 14): implicated via orthology, IEA based on FGF14 (Hsa), Fgf14 (Mmu)

Identifier: DOID:0050976
Synonyms: autosomal dominant cerebellar ataxia, FGF14-related; congenital nystagmus 4; congenital nystagmus 4, autosomal dominant; NYS4; SCA27A; spinocerebellar ataxia type 27
Parent terms: is a autosomal dominant cerebellar ataxia; is a congenital nystagmus
